congenital nongoitrous hypothyroidism 9
Danio rerio, Alliance of Genome Resources disease annotations

A congenital hypothyroidism characterized by a small thyroid gland with low free T4 levels and inappropriately normal levels of thyroid-stimulating hormone that has material basis in hemizygous mutation in the IRS4 gene on chromosome Xq22.3.

Identifier: DOID:0111835
Synonyms: CHNG9; IRS4-RELATED CONDITION
Parent terms: is a X-linked recessive disease; is a Congenital Nongoitrous Hypothyroidism
Evidence codes: IEA electronic annotation

Associated genes (1):
- irs4a (insulin receptor substrate 4a): implicated via orthology, IEA based on IRS4 (Hsa)
